Organism: Homo sapiens
Source: MSigDB 2026.2.Hs, GO molecular function

Members (20):
ABHD1, ABHD12, ABHD15, ABHD16A, ABHD16B, ABHD2, ABHD3, ABHD6, CES1, CES2, DAGLA, DAGLB, DDHD2, EPHX1, FAAH, LIPE, MGLL, PLB1, PNLIPRP2, PNPLA6

Gene set: GOMF_MONOACYLGLYCEROL_LIPASE_ACTIVITY
monoacylglycerol lipase activity
Exact source: GO:0047372
